# PAX9 (paired box 9)

Organism: Homo sapiens
Source: ChEA3 tissue library, ovary
Content: genes co-expressed with the factor in samples of this tissue

Co-expressed genes (300):
DLX1 SIX1 TBX2 TBX1 RBM17P4 TWIST1 BAGE5 MSX2P1 STARD4 DLX2 RP11-666A1.4 SHC1 RP11-206L10.17 TEX15 RP11-578F21.10 AC104451.2 HGF SYPL2 ARMC9 RP11-746P2.5 RIPPLY2 CALML6 TRBV26OR9-2 AC055876.1 AC136616.1
RNASEH1P1 DPPA3P3 RP11-746M1.2 PWWP2AP1 RP11-1252D15.1 EPOP SOCS2 FERMT2 SGCZ CTC-338M12.13 NAP1L3 NCAM2 MRPS36P2 ANO3 ID3 SOX8 CDC50B ARF4P4 CH17-248H7.2 UBE2Q2P11 PGPEP1L LHX8 RP11-589M4.4 PLPP7 DUX4L37
NF1P8 RP11-404K5.1 SATB1 MAB21L2 RP11-12A20.12 RP11-17M15.2 AC018696.1 GJA1 SPRY2 ITPKA RP11-485O14.1 LTK RBPMS2 DDX43P3 NR2F1 CTD-2160D9.1 AC009477.7 RP11-671M22.4 MREGP1 UGT3A2 RP11-326C3.16 HES6 ISL2 EVA1B CTA-714B7.4
MEIOB RP13-766D20.1 RP11-348H3.4 FBP2 SEPTIN14P8 TBX10 RP11-776K3.1 AC006026.9 RP11-494O16.3 ZDHHC20P1 CH17-232I21.1 RP11-763B22.11 METAP1D PBX3 RP11-323I15.3 CTD-2126E3.5 RSAD1 RP11-340E6.1 DPYSL4 RDH10 DIRAS1 BANF1P2 SCML2 JAM3 RP11-328P23.2
CRACR2B CTC-260E6.2 RBM17P1 EMP1 COLGALT2 PLPPR3 HTR1F CALHM4 BRD2 SLC25A21 LONRF2P2 RP11-368M16.9 CPT1C RPS26P34 PFN4 CIMAP1D DKKL1 ELOVL4 SLC6A10P FAM27B CDC42EP5 CHD1L AC016629.7 RP11-669B18.1 FOXO1B
CBARP TIMP1 SAPCD2 RP11-1134I14.4 RNASEH1P2 DUX4L50 FAM156A ANKRD34A KCNQ2 LL0XNC01-240C2.1 RP11-756P10.1 LA16C-2F2.5 SH3BGR GNPNAT1 PWP2 ATP8B2 EME2 ZBTB5 MED15P4 PLA2G3 PRSS51 CXADRP3 AC243734.1 NRGN FGD1
KAZALD1 UQCRFS1P3 GLI1 SRSF2 IGF2BP1 STK40 ROCK1 RP11-746P2.3 SNRPGP4 RPS26P4 ZNRF2P1 AARD PGBDF POGLUT3 HOXB9 ADAM11 MAP3K14 MSRB3 C17orf100 NES FAM171B EFR3B GATA2 RP11-390G14.1 RP11-1042B17.2
ZCCHC3 RP11-490D19.8 RP11-12A20.13 LBX1 COX7BP1 FOXL2 HBQ1 MAT2A RP11-834C11.12 HOXC10 RPL12P42 POU1F1 CCDC8 LA16C-306E5.2 FZD8 ESPNL PFN1P4 ADGRF5P2 RP11-348H3.5 HOXB2 TMEM89 ARMCX6 TRIM9 RP11-475I24.9 CTD-2021A8.3
SRRT NME4 CNNM1 RP11-263C16.2 MAP2K6 ZNF467 RP11-405L18.4 GHC-602D8.2 HNRNPA0 RP11-927P21.4 IGLV5-52 RTN4 HNRNPA1P31 HOXB5 RBFOX2 RAB34 GNG8 AC010091.1 UCK2 PNKP RP11-536C10.9 RP11-22B23.2 CFH ARMCX2 CBX6
RP11-846F4.11 MEF2B RCOR1 HSF2 RP11-274E7.2 BP-2171C21.4 PCOLCE RP11-110I1.5 HNRNPABP1 TYRP1 STYX DELE1 MAFA LTBP4 AP000647.3 DDR2 FGF21 CTB-14A14.2 HMG20B ROBO1 FOXN4 PTCH1 RP11-452J6.2 CTD-2021A8.2 FUS
HSD17B14 SLC29A2 LUC7L3 RP4-682C21.2 RPL23AP84 NUTF2P2 RP5-1142J19.2 ISYNA1 MMRN1 TDRD3 RRM2 SSBP4 RP11-460E7.8 RSL24D1P3 DDX39B CYP3A52P LENG8 Z69890.1 RP11-80H5.5 CTAGE7P VMO1 FKBP10 DLG4 AF131216.1 HMGB3P18
DDX42 AL355480.4 RP11-815J4.7 APLP1 C19orf81 PABPC1L PFN1P6 RCOR2 ZNF598 RP3-468K18.6 AC004383.3 NLGN2 ITPRIPL1 NUDT11 ZNF263 DUS1L RPS21P1 KREMEN2 MAPK12 LINC00265-2P CDRT15 PIP5K1A PRSS3P4 CNTNAP1 HOXC6
